# HP_YELLOW_WHITE_RETINAL_LESION

Organism: Homo sapiens
Source: MSigDB 2026.2.Hs, Human Phenotype Ontology

Yellow/white retinal lesion. An area anywhere within the retina showing pale yellow or white discoloration. Such lesions can be flat or raised and there size can range from very small to big. []

Members (162):
RB1, HGSNAT, SAG, IMPG2, RLBP1, PRPF31, EYS, RP1, PRPF4, NMNAT1, RDH12, PDE6B, COL4A4, CEP290, PCARE, RD3, NEU1, GUCA1B, TULP1, TUB, POT1, ZNF513, FZD4, ARL6, TIMP3,
DHX38, IDH3B, ALDH3A2, RNU6-9, AGBL5, FAS, SCAPER, RP9, CERKL, CTNNA1, USH2A, AHR, CLN3, UNC119, UBAP1L, KIZ, LCA5, CC2D2A, PTPN22, IFT88, LRAT, USP45, RPGR, ROM1, XYLT2,
IDH3A, SLC7A14, C1QTNF5, CNGB3, BEST1, PCYT1A, TM2D3, RGR, CDHR1, PRPH2, PDGFRB, PDE6A, GUCA1A, FSD1L, TSPAN12, PROM1, CABP4, AIPL1, PRPF3, SPATA7, RPE65, BBS1, RNU6-1, MAK, OFD1,
TTC8, NOTCH3, FAM111A, PRPF8, ARL3, TOPORS, CRB1, SACS, AGXT, TMEM216, KIAA1549, CNGA1, GDF6, RP1L1, CFI, ALMS1, RDH8, RNU6-8, SEMA4A, PLA2G5, FAM161A, CFAP418, XYLT1, NR2E3, PRPF6,
ZNF408, APOE, IQCB1, DHDDS, KCNJ13, PDE6G, ABCC6, CRX, ELOVL4, RP2, IFT172, COQ8B, OTX2, NEK2, CA4, CFH, POMGNT1, ESPN, RBP3, SAXO6, ABCA4, ARL2BP, IMPG1, EFEMP1, IFT140,
REEP6, HLA-DRB1, FSCN2, CLRN1, ARHGEF18, BBS2, FBLN5, CFHR3, CNGB1, RNU4-2, GUCY2D, TREX1, TMEM98, MFRP, IFT43, ZFYVE26, COL4A3, CFHR1, TUBB4B, LRP5, RDH5, RPGRIP1, NRL, RHO, COL4A5,
IMPDH1, NDP, SNRNP200, HMCN1, AHI1, PRCD, CYP27A1, RNU6-2, HKDC1, MERTK, KLHL7, CFAP20

Exact source: HP:0030506
